capillary endothelial cell, heart
Homo sapiens, Human Reference Atlas ASCT+B tables

Located in: coronary capillary
Organ: heart

Gene markers (3):
PECAM1, KCNJ8, ABCC9
